Organism: Xenopus tropicalis
Source: Gene Ontology annotations
Aspect: biological process
Evidence codes: IEA electronic annotation

Genes annotated directly: acts upstream of or within, IEA (30):
- cyp2c19 (cytochrome P450 family 2 subfamily C member 19)
- cyp2a13l (cytochrome P450 family 2 subfamily A member 13 like)
- cyp2k1.4 (cytochrome P450 2K1-like)
- cyp2k4.2 (cytochrome P450 2K4 gene 2)
- cyp2w1l (cytochrome P450 family 2, subfamily w member 1 like)
- cyp2e1.2 (cytochrome P450 family 2 subfamily E member 1 gene 2)
- cyp2w1 (cytochrome P450 family 2 subfamily W member 1)
- MGC69416 (MGC69416 protein)
- cyp2k1.3 (cytochrome P450 2K1 gene 3)
- cyp2k1.5 (cytochrome P450 2K1-like)
- XB5919979 (provisional ortholog of cytochrome P450, family 2, subfamily c, polypeptide 55)
- cyp2k1.6 (cytochrome P450 2K1-like)
- cyp2k1.2 (cytochrome P450 2K1 gene 2)
- cyp2f1l (cytochrome P450 family 2 subfamily F member 1 like gene 1)
- cyp2ac1 (cytochrome P450 family 2 subfamily AC member 1)
- MGC108322 (MGC108322 protein)
- LOC100491773 (cytochrome P450 2K1)
- cyp2f1 (cytochrome P450 family 2 subfamily F member 1)
- cyp2k4 (cytochrome P450 2K4 gene 1)
- cyp2k6.4 (cytochrome P450 2K6 gene 4)
- LOC105947503 (cytochrome P450 2K6)
- cyp2k6 (cytochrome P450 2K6 gene 1)
- cyp2k6.2 (cytochrome P450 2K6 gene 2)
- cyp2k6.3 (cytochrome P450 2K6 gene 3)
- cyp2k1.7 (cytochrome P450 2K1 gene 7)
- cyp2f1.2 (cytochrome P450 family 2 subfamily F member 1 like gene 2)
- XB5848842 (cytochrome P450 2K1)
- cyp2j6l (Cytochrome P450 family 2, subfamily J, polypeptide 6-like)
- cyp2b6 (cytochrome P450 family 2 subfamily B member 6)
- cyp2k1.8 (cytochrome P450 2K1)

GO term: aflatoxin metabolic process
The chemical reactions and pathways involving aflatoxin, a fungal metabolite found as a contaminant in moldy grains that induces liver cancer. Aflatoxin induces a G to T transversion at codon 249 of p53, leading to its inactivation. Aflatoxin is converted to a chemical carcinogen by P450.
Identifier: GO:0046222
Synonyms: aflatoxin metabolism
Parent terms: is a mycotoxin metabolic process
